# TEC

Organism: Homo sapiens
Source: Harmonizome dataset Kinase Library Tyrosine Kinome Atlas
Set type: kinase
Association: substrate-kinase associations from high-thorughput and low-thoroughput phosphoproteomics data
Measurement: protein expression by mass spectrometry

tec protein tyrosine kinase. The protein encoded by this gene belongs to the Tec family of non-receptor protein-tyrosine kinases containing a pleckstrin homology domain. Tec family kinases are involved in the intracellular signaling mechanisms of cytokine receptors, lymphocyte surface antigens, heterotrimeric G-protein coupled receptors, and integrin molecules. They are also key players in the regulation of the immune functions. Tec kinase is an integral component of T cell signaling and has a distinct role in T cell activation. This gene may be associated with myelodysplastic syndrome. [provided by RefSeq, Jul 2008] (NCBI Entrez Gene Database, 7006)

Genes (100):
- LSM14B (LSM family member 14B)
- CYP19A1 (cytochrome P450 family 19 subfamily A member 1)
- GTF2E1 (general transcription factor IIE subunit 1)
- LILRB1 (leukocyte immunoglobulin like receptor B1)
- ARHGEF15 (Rho guanine nucleotide exchange factor 15)
- UBE2E2 (ubiquitin conjugating enzyme E2 E2)
- UBE2E3 (ubiquitin conjugating enzyme E2 E3)
- UBE2E1 (ubiquitin conjugating enzyme E2 E1)
- DAPP1 (dual adaptor of phosphotyrosine and 3-phosphoinositides 1)
- FHIT (fragile histidine triad diadenosine triphosphatase)
- TCHP (trichoplein keratin filament binding)
- PCYOX1 (prenylcysteine oxidase 1)
- LOC102725035 (leukocyte immunoglobulin-like receptor subfamily B member 3)
- CNOT9 (CCR4-NOT transcription complex subunit 9)
- CD300LB (CD300 molecule like family member b)
- PTPRB (protein tyrosine phosphatase receptor type B)
- SMC4 (structural maintenance of chromosomes 4)
- CKAP4 (cytoskeleton associated protein 4)
- ZCCHC3 (zinc finger CCHC-type containing 3)
- RFTN1 (raftlin, lipid raft linker 1)
- SCAF8 (SR-related CTD associated factor 8)
- RGS10 (regulator of G protein signaling 10)
- AFG2B (AAA ATPase AFG2B)
- CHD2 (chromodomain helicase DNA binding protein 2)
- FBXO9 (F-box protein 9)
- RPS10 (ribosomal protein S10)
- RPS10-NUDT3 (RPS10-NUDT3 readthrough)
- DPH6 (diphthamine biosynthesis 6)
- SIPA1L1 (signal induced proliferation associated 1 like 1)
- EXPH5 (exophilin 5)
- ELP3 (elongator acetyltransferase complex subunit 3)
- LRIG2 (leucine rich repeats and immunoglobulin like domains 2)
- PPBP (pro-platelet basic protein)
- PTPRH (protein tyrosine phosphatase receptor type H)
- KAT2B (lysine acetyltransferase 2B)
- ASPM (assembly factor for spindle microtubules)
- NDUFB5 (NADH:ubiquinone oxidoreductase subunit B5)
- UBA7 (ubiquitin like modifier activating enzyme 7)
- RABGAP1L (RAB GTPase activating protein 1 like)
- FCMR (Fc mu receptor)
- BCAS2 (BCAS2 pre-mRNA processing factor)
- CEP89 (centrosomal protein 89)
- VPS28 (VPS28 subunit of ESCRT-I)
- LY6G6F (lymphocyte antigen 6 family member G6F)
- SMG8 (SMG8 nonsense mediated mRNA decay factor)
- KAT2A (lysine acetyltransferase 2A)
- PSME3IP1 (proteasome activator subunit 3 interacting protein 1)
- AP1AR (adaptor related protein complex 1 associated regulatory protein)
- DOK3 (docking protein 3)
- CPLANE1 (ciliogenesis and planar polarity effector complex subunit 1)
- PPP1R11 (protein phosphatase 1 regulatory inhibitor subunit 11)
- NFYA (nuclear transcription factor Y subunit alpha)
- FKBP6 (FKBP prolyl isomerase family member 6 (inactive))
- ARHGEF16 (Rho guanine nucleotide exchange factor 16)
- PLCL2 (phospholipase C like 2)
- RRM1 (ribonucleotide reductase catalytic subunit M1)
- RPL10A (ribosomal protein L10a)
- ZNF169 (zinc finger protein 169)
- GUCY1B1 (guanylate cyclase 1 soluble subunit beta 1)
- KLC3 (kinesin light chain 3)
- TGFB1I1 (transforming growth factor beta 1 induced transcript 1)
- CD244 (CD244 molecule)
- SVBP (small vasohibin binding protein)
- GEMIN8 (gem nuclear organelle associated protein 8)
- SNRNP200 (small nuclear ribonucleoprotein U5 subunit 200)
- KMT5A (lysine methyltransferase 5A)
- SH3GLB2 (SH3 domain containing GRB2 like, endophilin B2)
- N4BP2 (NEDD4 binding protein 2)
- CHERP (calcium homeostasis endoplasmic reticulum protein)
- TRIM25 (tripartite motif containing 25)
- CEACAM3 (CEA cell adhesion molecule 3)
- UQCR10 (ubiquinol-cytochrome c reductase, complex III subunit X)
- MTOR (mechanistic target of rapamycin kinase)
- RPS29 (ribosomal protein S29)
- TEX2 (testis expressed 2)
- STARD13 (StAR related lipid transfer domain containing 13)
- MCRIP1 (MAPK regulated corepressor interacting protein 1)
- MX2 (MX dynamin like GTPase 2)
- RASGRP4 (RAS guanyl releasing protein 4)
- ACOX1 (acyl-CoA oxidase 1)
- RPS16 (ribosomal protein S16)
- TIMMDC1 (translocase of inner mitochondrial membrane domain containing 1)
- PDCD4 (programmed cell death 4)
- GMPPA (GDP-mannose pyrophosphorylase A)
- CZIB (CXXC motif containing zinc binding protein)
- RGS14 (regulator of G protein signaling 14)
- RBM25 (RNA binding motif protein 25)
- MPZL1 (myelin protein zero like 1)
- DNAJB4 (DnaJ heat shock protein family (Hsp40) member B4)
- PBX2 (PBX homeobox 2)
- RPL36AL (ribosomal protein L36a like)
- STING1 (stimulator of interferon response cGAMP interactor 1)
- UMPS (uridine monophosphate synthetase)
- EGR1 (early growth response 1)
- FHOD1 (formin homology 2 domain containing 1)
- SRCIN1 (SRC kinase signaling inhibitor 1)
- MEMO1 (mediator of cell motility 1)
- LY9 (lymphocyte antigen 9)
- DAB1 (DAB adaptor protein 1)
- FCRL6 (Fc receptor like 6)
